Relations of Homo sapiens COX5B in curated interaction databases, through Pathway Commons

COX5B interacts with AIFM1 (IntAct/BioGRID) [PMID 29568061]; ALAS1 (BioGRID) [PMID 33961781]; ALDH6A1 (BioGRID) [PMID 33961781]; AP2B1 (BioGRID) [PMID 26344197]; APOO (BioGRID) [PMID 32877691]; APP (IntAct/BioGRID) [PMID 25959826]; AR (BioGRID/HPRD) [PMID 11719263]; ARID5A (IntAct/BioGRID) [PMID 32296183]; ATF2 (BIND) [PMID 15546613]; ATP2B4 (IntAct/BioGRID) [PMID 30021884]; ATP5F1A (BioGRID) [PMID 31536960]; ATP5F1B (BioGRID) [PMID 31536960]; ATPAF2 (BioGRID) [PMID 33961781]; AUH (BioGRID) [PMID 33961781]; AURKA (BioGRID) [PMID 32989298]; BHLHE40 (IntAct/BioGRID) [PMID 25416956, 31515488]; C6orf62 (BioGRID) [PMID 33961781]; CCDC90B (BioGRID) [PMID 32877691]; CDC42EP2 (IntAct/BioGRID) [PMID 32296183]; CDK5 (BioGRID) [PMID 36736316]; CDR2 (IntAct/BioGRID) [PMID 25416956, 31515488, 32296183]; CDR2L (IntAct/BioGRID) [PMID 32296183]; CHCHD2 (BioGRID) [PMID 22939629]; CLEC16A (BioGRID) [PMID 36538041]; CLPP (IntAct/BioGRID) [PMID 26058080, 31056398, 32628020].
COX5B interacts with CMC2 (BioGRID) [PMID 33961781]; COA3 (BioGRID) [PMID 33961781]; COX14 (IntAct/BioGRID) [PMID 29568061]; COX4I1 (IntAct/BioGRID) [PMID 19688755, 29568061, 33961781, 34079125]; COX5A (IntAct/BioGRID) [PMID 19688755, 22939629]; COX6A1 (BioGRID) [PMID 33961781]; COX6B1 (IntAct/BioGRID) [PMID 19688755, 33961781]; COX6C (IntAct) [PMID 19688755]; COX7A1 (BioGRID) [PMID 33961781]; COX7A2 (IntAct) [PMID 19688755]; COX7A2L (BioGRID) [PMID 33961781]; COX7B2 (BioGRID) [PMID 33961781]; COX7C (IntAct/BioGRID) [PMID 19688755, 33961781]; CS (BioGRID) [PMID 34079125]; CST1 (BioGRID) [PMID 36369321]; CTNNB1 (BIND) [PMID 15735679]; DBT (BioGRID) [PMID 33961781]; DLAT (BioGRID) [PMID 22939629]; DNAJA3 (BioGRID) [PMID 33957083]; DNAJC19 (BioGRID) [PMID 33957083]; DOK3 (IntAct/BioGRID) [PMID 32296183]; DPP4 (BioGRID) [PMID 34709727]; DPP9 (BioGRID) [PMID 33961781]; E2F1 (BIND) [PMID 11799067, 15619620]; E2F3 (BIND) [PMID 11799067].
COX5B interacts with E2F4 (BIND) [PMID 11799067, 15525513, 15782160]; EMC1 (BioGRID) [PMID 27342126]; EPB41 (IntAct) [PMID 17353931]; EPDR1 (BioGRID) [PMID 33961781]; ESR1 (BIND/IntAct/BioGRID) [PMID 15345050, 31527615]; FAM228A (IntAct/BioGRID) [PMID 32296183]; FANCM (IntAct/BioGRID) [PMID 30021884]; FFAR1 (BioGRID) [PMID 33961781]; FHIP2B (IntAct) [PMID 34882091]; FLI1 (BIND) [PMID 16007217]; FLOT1 (IntAct/BioGRID) [PMID 32296183]; FOXO3 (BIND) [PMID 15688014]; GATD3 (BioGRID) [PMID 32877691]; GOLGA2 (IntAct/BioGRID) [PMID 32296183]; HADHB (BioGRID) [PMID 31536960]; HIF1A (BIND) [PMID 15780936]; HSPD1 (IntAct/BioGRID) [PMID 29568061]; HTRA2 (IntAct/BioGRID) [PMID 31617661]; HTT (IntAct) [PMID 17500595, 32814053]; IHO1 (IntAct/BioGRID) [PMID 21516116, 25416956]; IMMP1L (IntAct/BioGRID) [PMID 31617661]; IMMP2L (IntAct/BioGRID) [PMID 31617661]; JUN (BIND) [PMID 15546613]; KIF20A (BioGRID) [PMID 31586073]; KLF16 (IntAct/BioGRID) [PMID 35140242].
COX5B interacts with KPNA5 (IntAct) [PMID 25158218]; KRT15 (IntAct/BioGRID) [PMID 25416956]; KRT27 (IntAct/BioGRID) [PMID 32296183]; KRT31 (IntAct/BioGRID) [PMID 25416956]; KRT33B (IntAct/BioGRID) [PMID 32296183]; LACTB (IntAct/BioGRID) [PMID 31617661]; LSM4 (BioGRID) [PMID 15231747]; MAPT (IntAct) [PMID 32812023, 35063084]; MBD1 (BIND) [PMID 14633992]; MBD2 (BIND) [PMID 14633992]; MBD3 (BIND) [PMID 14633992]; MCCD1 (IntAct/BioGRID) [PMID 32296183]; MECP2 (BIND) [PMID 14633992]; METTL17 (BioGRID) [PMID 32877691]; MGST3 (IntAct) [PMID 29568061]; MID2 (IntAct/BioGRID) [PMID 21516116, 32296183]; MMGT1 (BioGRID) [PMID 27342126]; MOV10 (BioGRID) [PMID 22658674]; MRM1 (BioGRID) [PMID 29568061]; MT-CO2 (IntAct/BioGRID) [PMID 19688755, 26344197]; MYC (BIND) [PMID 15780936]; MYCN (BioGRID) [PMID 35013218]; NCAPD3 (IntAct) [PMID 29028794]; NDUFA10 (BioGRID) [PMID 26344197]; NDUFA11 (IntAct/BioGRID) [PMID 24344204].
COX5B interacts with NDUFAF5 (BioGRID) [PMID 33961781]; NDUFS6 (BioGRID) [PMID 33961781]; NELFCD (BioGRID) [PMID 17353931]; NR3C1 (BioGRID) [PMID 31182584]; NUDT5 (IntAct/BioGRID) [PMID 32296183]; NXF1 (BioGRID) [PMID 22658674]; OIP5 (IntAct/BioGRID) [PMID 32296183]; OMA1 (IntAct/BioGRID) [PMID 31617661]; OTUB1 (IntAct) [PMID 26752685]; PARL (IntAct/BioGRID) [PMID 31617661]; PARP1 (BioGRID) [PMID 35013556]; PDHA1 (BioGRID) [PMID 34079125]; PDK1 (IntAct/BioGRID) [PMID 29568061]; PDSS1 (BioGRID) [PMID 33961781]; PDSS2 (BioGRID) [PMID 33961781]; PHB1 (BioGRID) [PMID 31536960]; PHB2 (BioGRID) [PMID 31536960]; PLEKHA4 (BioGRID) [PMID 31091453]; PLEKHF2 (IntAct/BioGRID) [PMID 32296183]; PNMA1 (IntAct/BioGRID) [PMID 25416956]; POLG (BioGRID) [PMID 33961781]; POLR2A (BIND) [PMID 15899964]; PPIL3 (BioGRID) [PMID 26344197]; PPP2R2D (BioGRID) [PMID 33961781]; PRC1 (BioGRID) [PMID 31586073].
COX5B interacts with PRDM6 (IntAct/BioGRID) [PMID 32296183]; PRKAR1B (IntAct/BioGRID) [PMID 32296183]; PRR22 (BioGRID) [PMID 32296183]; PSMD7 (BioGRID) [PMID 26344197]; PTBP3 (IntAct) [PMID 22575643]; RAB5C (IntAct/BioGRID) [PMID 26496610]; RAC1 (BioGRID) [PMID 35271311]; RBL2 (BIND) [PMID 15525513]; RBM48 (IntAct/BioGRID) [PMID 32296183]; RMND1 (BioGRID) [PMID 32877691]; RPLP2 (BioGRID) [PMID 26344197]; RPN2 (BioGRID) [PMID 36168628]; RTN4 (BioGRID) [PMID 35271311]; SAV1 (IntAct) [PMID 22570112]; SAXO4 (IntAct/BioGRID) [PMID 32296183]; SCO1 (IntAct/BioGRID) [PMID 29568061]; SHLD3 (IntAct) [PMID 29656893]; SHMT2 (BioGRID) [PMID 22658674]; SLAIN1 (IntAct/BioGRID) [PMID 32296183]; SLC25A12 (BioGRID) [PMID 32877691]; SP1 (BIND) [PMID 15780936]; SP7 (IntAct/BioGRID) [PMID 35140242]; SPATA20 (BioGRID) [PMID 33961781]; SURF1 (BioGRID) [PMID 32877691]; TAF1 (BIND) [PMID 15899964, 15988478].
COX5B interacts with TASOR2 (IntAct/BioGRID) [PMID 21516116, 32296183]; TEX101 (IntAct/BioGRID) [PMID 30097533]; TEX12 (IntAct/BioGRID) [PMID 32296183]; TFIP11 (IntAct/BioGRID) [PMID 25416956, 31515488]; TIMMDC1 (IntAct/BioGRID) [PMID 24344204]; TMEM70 (BioGRID) [PMID 32877691]; TOMM40 (BioGRID) [PMID 26344197]; TOP3A (BioGRID) [PMID 33961781]; TP53 (BIND) [PMID 15780936, 16009130]; TRAF1 (IntAct/BioGRID) [PMID 25416956]; TRAP1 (BioGRID) [PMID 34079125]; TRIM14 (BioGRID) [PMID 29053956]; TRIM23 (IntAct/BioGRID) [PMID 21516116, 25416956, 31515488]; TRIM27 (IntAct/BioGRID) [PMID 32296183]; UBC (BioGRID) [PMID 16196087]; UQCRC2 (IntAct/BioGRID) [PMID 30021884]; USP11 (BioGRID) [PMID 36490346]; VAPA (IntAct/BioGRID) [PMID 26496610]; VAPB (BioGRID) [PMID 26344197]; VPS28 (IntAct/BioGRID) [PMID 32296183]; WDFY1 (BioGRID) [PMID 26344197]; YIPF5 (IntAct/BioGRID) [PMID 26496610]; ZRANB1 (BioGRID) [PMID 35944360].
COX5B is affected by copper cation (IntAct) [PMID 14681455, 30030361, 30030519]; heme (IntAct) [PMID 14681455, 30030361, 30030519].
COX5B is in a complex with COX4I1 (IntAct) [PMID 14681455, 30030361, 30030519]; COX5A (IntAct) [PMID 14681455, 30030361, 30030519]; COX6A1 (IntAct) [PMID 14681455, 30030361, 30030519]; COX6B1 (IntAct) [PMID 14681455, 30030361, 30030519]; COX6C (IntAct) [PMID 14681455, 30030361, 30030519]; COX7A2 (IntAct) [PMID 14681455, 30030361, 30030519]; COX7B (IntAct) [PMID 14681455, 30030361, 30030519]; COX7C (IntAct) [PMID 14681455, 30030361, 30030519]; COX8A (IntAct) [PMID 14681455, 30030361, 30030519]; MT-CO1 (IntAct) [PMID 14681455, 30030361, 30030519]; MT-CO2 (IntAct) [PMID 14681455, 30030361, 30030519]; MT-CO3 (IntAct) [PMID 14681455, 30030361, 30030519]; NDUFA4 (IntAct) [PMID 14681455, 30030361, 30030519].